Organism: Sus scrofa
Source: Gene Ontology annotations
Aspect: biological process
Evidence codes: IBA biological aspect of ancestor

Genes annotated directly: involved in, IBA (5):
POLE, POLA1, PCNA, A0A8W4F847, POLE3

GO term: leading strand elongation
The process in which an existing DNA strand is extended continuously in a 5' to 3' direction by activities including the addition of nucleotides to the 3' end of the strand, complementary to an existing template, as part of DNA replication. Leading strand elongation proceeds in the same direction as the replication fork.
Identifier: GO:0006272
Parent terms: is a DNA strand elongation involved in DNA replication
